Zika virus ZIKV/Human/Cambodia/FSS13025/2010: curated Gene Ontology annotations
Source: UniProt-GOA
Evidence codes: EXP inferred from experiment; IPI physical interaction; ISS sequence or structural similarity

ATP hydrolysis activity (molecular function, GO:0016887)
- A0A142I5B9 (Genome polyprotein): enables, ISS

protein binding (molecular function, GO:0005515)
- A0A142I5B9: enables, IPI with UniProtKB:O00767 PMID:30177828; enables, IPI with UniProtKB:O43251-6 PMID:30177828; enables, IPI with UniProtKB:Q16637 PMID:30177828

extracellular region (cellular component, GO:0005576)
- A0A142I5B9: located in, ISS

host cell cytoplasm (cellular component, GO:0030430)
- P0DXO3 (uORF1 protein): located in, EXP PMID:39394194
- A0A142I5B9: located in, ISS

host cell endoplasmic reticulum membrane (cellular component, GO:0044167)
- A0A142I5B9: located in, ISS

host cell nucleus (cellular component, GO:0042025)
- A0A142I5B9: located in, ISS

host cell surface (cellular component, GO:0044228)
- A0A142I5B9: located in, EXP PMID:33432092

virion membrane (cellular component, GO:0055036)
- A0A142I5B9: located in, ISS
